Term: ICD10:K900
Species: Homo sapiens
Database: DISEASES (Jensen lab), knowledge channel; confidence from 1 to 5

Genes annotated directly (2):
- HLA-DQA1 (major histocompatibility complex, class II, DQ alpha 1): confidence 5, MedlinePlus
- HLA-DQB1 (major histocompatibility complex, class II, DQ beta 1): confidence 5, MedlinePlus
